G protein-coupled receptor binding
Homo sapiens, miEAA, miRPathDB GO Molecular function mature

microRNAs (6):
hsa-miR-126-3p, hsa-miR-148a-3p, hsa-miR-23a-3p, hsa-miR-148b-3p, hsa-miR-7152-3p, hsa-miR-335-5p
